GO term: negative regulation of release of cytochrome c from mitochondria
Species: Xenopus laevis
Database: Gene Ontology annotations
Description: Any process that decreases the rate, frequency or extent of release of cytochrome c from mitochondria, the process in which cytochrome c is enabled to move from the mitochondrial intermembrane space into the cytosol, which is an early step in apoptosis and leads to caspase activation.
Identifier: GO:0090201
Parent terms: is a negative regulation of organelle organization; is a regulation of release of cytochrome c from mitochondria; is a negative regulation of apoptotic signaling pathway
Regulates: negatively regulates release of cytochrome c from mitochondria
Aspect: biological process
Evidence codes: ISS sequence or structural similarity

Genes annotated directly (1):
- akt1.S (AKT serine/threonine kinase 1 S homeolog): acts upstream of or within, ISS
